Organism: Mus musculus
Source: miEAA, GO Annotations indirect mature

microRNAs (3):
mmu-miR-15a-5p, mmu-miR-181a-5p, mmu-miR-301b-3p

microRNA set: AP-3 adaptor complex binding (GO:0035651)
